Organism: Bos taurus
Source: Gene Ontology annotations
Aspect: biological process
Evidence codes: IEA electronic annotation

Genes annotated directly (1):
- KDM1A (lysine demethylase 1A): involved in, IEA

GO term: regulation of primitive erythrocyte differentiation
Any process that modulates the rate, frequency, or extent of primitive erythrocyte differentiation. Primitive erythrocyte differentiation occurs as part of the process of primitive hemopoiesis.
Identifier: GO:0010725
Synonyms: regulation of primitive erythropoeisis; regulation of primitive RBC differentiation; regulation of primitive red blood cell differentiation
Parent terms: is a regulation of erythrocyte differentiation
Regulates: regulates primitive erythrocyte differentiation
